# absent epicardium

Organism: Mus musculus
Source: Mouse Genome Informatics, Mammalian Phenotype annotations of single-gene genotypes

absence of the visceral layer of the pericardium that surrounds and attaches to all the surfaces of the heart

Genes whose perturbation gives this phenotype (2):
- Itga4 (integrin alpha 4): Itga4<tm1Jty>/Itga4<tm1Jty> PMID:12021259; Itga4<tm1Hyn>/Itga4<tm1Jty> PMID:12021259
- Vcam1 (vascular cell adhesion molecule 1): Vcam1<tm1Roml>/Vcam1<tm1Roml> PMID:7539357

Identifier: MP:0010555
Synonyms: absent lamina visceralis pericardii; absent visceral layer of serous pericardium; absent visceral serous pericardium
Parent terms: is a abnormal epicardium morphology
